Gene set: GOBP_POSITIVE_REGULATION_OF_EXTRACELLULAR_MATRIX_ASSEMBLY
Species: Mus musculus
Database: MSigDB 2026.2.Mm, GO biological process
Description: positive regulation of extracellular matrix assembly
Exact source: GO:1901203

Members (11):
- Agt (angiotensinogen)
- Emilin1 (elastin microfibril interfacer 1)
- Mad2l2 (MAD2 mitotic arrest deficient-like 2)
- Ndrg4 (N-myc downstream regulated gene 4)
- Popdc1 (popeye domain cAMP effector 1)
- Rgcc (regulator of cell cycle)
- Smad3 (SMAD family member 3)
- Smad4 (SMAD family member 4)
- Sox9 (SRY (sex determining region Y)-box 9)
- Tgfb1 (transforming growth factor, beta 1)
- Tgfbr1 (transforming growth factor, beta receptor I)
